Organism: Homo sapiens
Source: ChEA3 tissue library, endocrine glands
Content: genes co-expressed with the factor in samples of this tissue

Co-expressed genes (300):
E4F1, RP11-316K19.3, RP5-1021I20.4, R3HCC1L, ZNF184, SDHAP2, MSANTD2, TMEM178A, ZNF649, RP11-112N19.2, KRT18P31, MTND2P2, PIN4P1, ARID4A, RP11-690D19.1, AC024560.3, NPM1P30, RBM5, PIBF1, MFSD1P1, RPL29P24, KIAA0753, PRPF39, MTMR3, ACIN1,
ZNF316, RP11-274B21.13, RRAGB, ZRANB2, AC243756.1, CTD-2036J7.1, SLC4A9, DEF8, ARHGAP12, PRPF40B, PNRC2, ASTE1, CALM2P1, P2RY14, OGT, ZNF140, RP11-555K12.1, RP11-69L16.3, IQCB1, CYP2E1, EIF4A1P8, OFD1, NUP210, RP11-532L16.1, RBBP4,
ZFP3, MTND1P22, RPL7P60, AC104308.2, RP5-1118D24.2, RP11-229M1.2, RP11-62E14.2, SEC14L1P1, PLGLB1, HMGN2P25, RP11-709P2.1, ZNF84, RPS23P1, ZNF155, ZNF256, CTD-2046J7.1, AC093698.1, NDUFB8P2, CRYBA1, ATP5F1AP1, OR11A1, DYNC2I1, ATXN7, POLR3F, DDX5,
GAPDHP51, TSGA10, TMEFF2, MKRN2, CTBP2P4, EIF2B2, RP11-242D8.3, CTD-2562G15.2, AC013399.3, RPL3P9, FAR1, RPL7P12, CTD-2290C23.2, TPT1P7, RPL22P11, RP5-837J1.1, MEIS3P2, BAZ1A, RP11-22B10.3, RP11-543B16.2, STK36, RP3-334F4.2, MAP2K4, CCT6A3P, FHIP1B,
RPL29P2, RPA4, HSD3BP4, MTERF1, TADA1, CICP14, TRAK1, SGSM2, GSTM2, CFAP20, GAPDHP59, ZCCHC7, MAX, RPL6P30, LDHAP2, RP11-72B4.2, RNF138P1, PRP4K, ZNF304, KMT2E, NUTF2P3, GIGYF1, SYNJ1, CTC-398G3.2, RPL23AP44,
PIK3R4, KNOP1P4, PAXBP1, RP5-966M1.6, LUC7L2, THOC1, RP11-497K15.1, BORCS8-MEF2B, TFF1, GEMIN8, NPM1P5, AC092651.1, USP17L6P, RPL35AP31, ADGRG7, CBX3P4, AL590762.6, HUS1B, TP53BP1, TRIT1, RP11-16E18.1, KRT18P29, AJM1, CCNL2, RP11-446E24.4,
RP11-274M17.1, RPL30P13, CYB5D1, GTF2F2P1, MYL6P4, GABRA4, ZNF644, C9, DMTF1, RP11-496H15.2, EIF4A1P7, YTHDF2P1, PSAT1P1, FAM76B, CPSF7, H3P12, SNRPEP2, PNN, HSPE1P2, RP11-624D20.1, MCCC1, USPL1, SUCLG2P4, ZNF300, OR10R1P,
CLK1, PHF8, RP11-151H2.3, AC125232.1, RBM33, GPCPD1, METTL3, HSPA8P15, TIA1, TATDN2P1, PSPC1, LA16C-349E11.1, CD101, VWA7, NDUFB1P2, PILRB, HBP1, FAM120B, RP11-641C17.4, PPIAP30, IQUB, UPF3A, HDHD2, DRICH1, YJU2B,
RP11-248E9.7, HNRNPH1, YTHDF2, RP11-475I24.9, RP3-354N19.3, RP11-114F3.2, BCS1L, CIPC, RFC5, SYPL1, BIRC8, RPL21P111, RPL5P7, IST1, PPIAP28, NUTF2P6, CTB-152G17.4, GAPDHS, RPL19P18, POGZ, CLUHP3, RP11-471L13.3, PTPN20CP, GJD4, RTL10,
NBPF26, AC012065.5, RP11-402P6.3, RP11-402P6.4, RP11-796G6.1, AC125238.2, RBM39, AC097523.1, CCDC42, LA16C-306E5.1, PRELID3BP11, WRN, RPS3AP35, UGT3A2, EXOC8, OR52R1, RARRES2P11, RP11-439A17.5, AC017078.1, RP11-706O15.8, ZGLP1, RPS4XP15, RP11-537E18.1, HMGN2P24, RPS5P3,
FMR1, ARL13B, GNGT1, MORF4L1P5, THBS3, DCAF8, NDUFA3P6, SRSF6, RP11-355K23B.1, RP11-271C24.3, RP11-710E1.1, EIF4A1P6, AC079776.4, TBX5, HMGN1P4, RP11-462L8.2, PSEN1, PPP1R16A, DNAAF2, RPS24P18, TRAF4, ATF4P1, ATF4P2, RP11-52B19.1, GPS2,
CHN2, RP11-318G8.2, HNRNPA1P52, UBL5P2, ASLP1, RP11-750I4.2, TPM3P8, TPT1P12, SMG7, GTF2IP20, RP13-225O21.5, SUN1, RP11-555H23.1, RPS27P15, GSTO3P, UBE2G2, NFYA, SUMO2P7, COG5, AC006042.8, FNTAP1, RABGEF1, MAN2A2, AGAP6, DZIP3

Transcription factor: ZNF211 (zinc finger protein 211)
